GO term: tRNA (guanine(26)-N2)-dimethyltransferase activity
Species: Xenopus laevis
Database: Gene Ontology annotations
Description: Catalysis of the reaction:guanosine(26) in tRNA + 2 S-adenosyl-L-methionine = 2 H+ + N(2)-dimethylguanosine(26) in tRNA + 2 S-adenosyl-L-homocysteine.
Identifier: GO:0160104
Synonyms: tRNA (guanine(26)-N(2))-dimethyltransferase activity; tRNA (guanosine(26)-N(2))-dimethyltransferase activity; tRNA (m(2)2G26)dimethyltransferase
Parent terms: is a N-methyltransferase activity; is a tRNA (guanine) methyltransferase activity
Aspect: molecular function
Evidence codes: IEA electronic annotation

Genes annotated directly (3):
- trmt1.L (tRNA methyltransferase 1 L homeolog): enables, IEA
- trmt1.S (tRNA methyltransferase 1 S homeolog): enables, IEA
- trmt1l.S (tRNA methyltransferase 1 like S homeolog): enables, IEA
